# PMC5747948 F5

Organism: Homo sapiens
Source: Enrichr library PFOCR Pathways 2023
Set type: genes read from a pathway figure of a published paper
Resource: https://pfocr.wikipathways.org/

Genes (11):
ATM ATR ATRIP BARD1 BRCA1 FANCD2 MDC1 MLH1 MSH2 NBAS TOPBP1

Study: PMC5747948
